20521089-SuppTable1a
Homo sapiens, Harmonizome dataset GeneSigDB Published Gene Signatures

Study: PMID:20521089
Link: http://genesigdb.org/genesigdb/signaturedetail.jsp?signatureId=20521089-SuppTable1a
Set type: PubMedID
Association: gene-PubMedID associations by PubMedID of publication reporting gene signature
Measurement: association by data aggregation

Genes (67):
ACTA2, AKT1, AKT2, CAV1, CCN1, CCN2, CD44, CD8A, CD8B, CDH11, CDH13, CDH2, COL1A2, DCN, DSP, EGFR, FGF2, FGFR1, FGFR2, FGFR4, FN1, HOXB7, ILK, ITGA2, ITGA3,
ITGA6, ITGB1, ITGB4, IVL, KRT14, KRT17, KRT5, KRT7, LCN2, LGALS3, LUM, MET, MMP13, MMP14, MMP2, MMP9, NFKB1, NFKB2, NOTCH1, NOTCH2, NOTCH3, NOTCH4, PLAU, PLAUR, RELA,
S100A4, SDC1, SMAD2, SMAD3, SMAD4, SNAI1, SNAI2, SPARC, TCF3, TGFB1, TGFB2, TGFB3, VIM, WT1, YAP1, ZEB1, ZEB2
